# Adalimumab

Organism: Homo sapiens
Source: Harmonizome dataset DrugBank Drug Targets
Set type: drug
Association: protein-drug associations by manual literature curation
Measurement: association by literature curation

Genes (12):
- C1QA (complement C1q A chain)
- C1QB (complement C1q B chain)
- C1QC (complement C1q C chain)
- C1R (complement C1r)
- C1S (complement C1s)
- FCGR1A (Fc gamma receptor Ia)
- FCGR2A (Fc gamma receptor IIa)
- FCGR2B (Fc gamma receptor IIb)
- FCGR2C (Fc gamma receptor IIc (gene/pseudogene))
- FCGR3A (Fc gamma receptor IIIa)
- FCGR3B (Fc gamma receptor IIIb)
- TNF (tumor necrosis factor)

Link: http://www.drugbank.ca/drugs/DB00051
